Gene set: metanephric thick ascending limb development
Species: Homo sapiens
Database: Harmonizome dataset GO Biological Process Annotations 2023
Description: The process whose specific outcome is the progression of the metanephric thick ascending limb over time, from its formation to the mature structure. The metanephric thick ascending limb is the last part of the metanephric loop of Henle. Its thick, mitochondria-rich epithelium characterizes the outer medulla, and is responsible for very avid active salt transport. At the macula densa, the thick ascending limb connects to the distal convoluted tubule. (Gene Ontology, GO_0072233)
Link: http://amigo.geneontology.org/amigo/term/GO_0072233
Set type: biological process
Association: gene-biological process associations from curated gene annotations
Measurement: association by literature curation

Genes (1):
POU3F3
